PMC4099420-pone.0102331.s003.docx-0-Table S3 Top 20 Differentially Expressed Genes Down-Regulated In Response To IFN-β A
Homo sapiens, Enrichr library Rummagene signatures

Study: PMC4099420
Set type: gene sets mined from supplementary tables of open-access papers
Resource: https://rummagene.com/

Labelled down (18):
ATXN1, CBLB, CERK, GLS, IL27RA, IRAG2, KLF2, LAMC1, OXTR, PRAG1, RASSF2, SGK1, SLC25A42, STEAP1, STEAP1B, TNS3, TOX2, TP53INP1
